regulation of neuron apoptotic process
Homo sapiens, miEAA, miRPathDB GO Biological process mature

microRNAs (38):
hsa-miR-101-3p, hsa-miR-125a-5p, hsa-miR-125b-1-3p, hsa-miR-125b-5p, hsa-miR-126-3p, hsa-miR-1302, hsa-miR-133b, hsa-miR-138-5p, hsa-miR-139-5p, hsa-miR-143-3p, hsa-miR-145-5p, hsa-miR-148a-3p, hsa-miR-150-3p, hsa-miR-153-3p, hsa-miR-155-5p, hsa-miR-181a-5p, hsa-miR-199a-5p, hsa-miR-200a-3p, hsa-miR-200b-3p, hsa-miR-200c-3p, hsa-miR-203a-3p, hsa-miR-206, hsa-miR-21-5p, hsa-miR-214-3p, hsa-miR-223-3p,
hsa-miR-27a-3p, hsa-miR-29a-3p, hsa-miR-29b-3p, hsa-miR-34a-5p, hsa-miR-34b-5p, hsa-miR-3659, hsa-miR-422a, hsa-miR-429, hsa-miR-505-5p, hsa-miR-518c-3p, hsa-miR-582-5p, hsa-miR-885-5p, hsa-miR-9-5p
